Organism: Danio rerio
Source: Alliance of Genome Resources disease annotations
Evidence codes: IEA electronic annotation

Associated genes (2):
- fam111a.2 (FAM111 trypsin like peptidase A, tandem duplicate 2): implicated via orthology, IEA based on FAM111A (Hsa)
- fam111a.1 (FAM111 trypsin like peptidase A, tandem duplicate 1): implicated via orthology, IEA based on FAM111A (Hsa)

Disease: Kenny-Caffey syndrome type 2
A Kenny-Caffey syndrome that has material basis in heterozygous mutation in the FAM111A gene on chromosome 11q12.
Identifier: DOID:0080723
Synonyms: autosomal dominant Kenny-Caffey syndrome; dwarfism, cortical thickening of tubular bones, and transient hypocalcemia; KCS2; Kenny-Caffey syndrome 2; Kenny syndrome
Parent terms: is a Kenny-Caffey syndrome; is a autosomal dominant hypocalcemia; is a Dwarfism
